RP4-622L5.2
Homo sapiens, miEAA, NPInter mature

microRNAs (5):
- hsa-miR-106a-3p
- hsa-miR-340-5p
- hsa-miR-410-3p
- hsa-miR-543
- hsa-miR-7-2-3p
